microRNA set: positive regulation of p38MAPK cascade (GO:1900745)
Species: Rattus norvegicus
Database: miEAA, GO Annotations indirect mature

microRNAs (7):
- rno-miR-203a-3p
- rno-miR-1-3p
- rno-miR-499-5p
- rno-miR-29a-3p
- rno-miR-34a-5p
- rno-miR-29b-3p
- rno-miR-150-5p
